Organism: Homo sapiens
Source: Human Phenotype Ontology gene annotations

Genes with this phenotype in their diseases (4):
- ERCC6 (ERCC excision repair 6, chromatin remodeling factor): Cockayne syndrome type 3 (ORPHA:90324, frequent)
- ERCC8 (ERCC excision repair 8, CSA ubiquitin ligase complex subunit): Cockayne syndrome type 3 (ORPHA:90324, frequent)
- GALNT3 (polypeptide N-acetylgalactosaminyltransferase 3): tumoral calcinosis, hyperphosphatemic, familial, 1 (OMIM:211900)
- GBA1 (glucosylceramidase beta 1): Gaucher disease type III (OMIM:231000)

Further genes annotated to more specific terms (33):
- ABCC6 (ATP binding cassette subfamily C member 6)
- ABCG5 (ATP binding cassette subfamily G member 5)
- ABCG8 (ATP binding cassette subfamily G member 8)
- ADAR (adenosine deaminase RNA specific)
- APOB (apolipoprotein B)
- ENPP1 (ectonucleotide pyrophosphatase/phosphodiesterase 1)
- GATA5 (GATA binding protein 5)
- HGD (homogentisate 1,2-dioxygenase)
- IFIH1 (interferon induced with helicase C domain 1)
- JAM2 (junctional adhesion molecule 2)
- LDLR (low density lipoprotein receptor)
- LDLRAP1 (low density lipoprotein receptor adaptor protein 1)
- LSM11 (LSM11, U7 small nuclear RNA associated)
- MYORG (myogenesis regulating glycosidase)
- NAA60 (N-alpha-acetyltransferase 60, NatF catalytic subunit)
- NKX2-5 (NK2 homeobox 5)
- NOTCH1 (notch receptor 1)
- NT5E (5'-nucleotidase ecto)
- PCSK9 (proprotein convertase subtilisin/kexin type 9)
- PDGFB (platelet derived growth factor subunit B)
- PDGFRB (platelet derived growth factor receptor beta)
- RNASEH2A (ribonuclease H2 subunit A)
- RNASEH2B (ribonuclease H2 subunit B)
- RNASEH2C (ribonuclease H2 subunit C)
- RNU7-1 (RNA, U7 small nuclear 1)
- ROBO4 (roundabout guidance receptor 4)
- SAMHD1 (SAM and HD domain containing deoxynucleoside triphosphate triphosphohydrolase 1)
- SLC20A2 (solute carrier family 20 member 2)
- SLC34A2 (solute carrier family 34 member 2)
- SMAD6 (SMAD family member 6)
- STAT1 (signal transducer and activator of transcription 1)
- TREX1 (three prime repair exonuclease 1)
- XPR1 (xenotropic and polytropic retrovirus receptor 1)

Phenotype: Vascular calcification
Abnormal calcification of the vasculature.
Identifier: HP:0004934
Parent terms: is a Cardiovascular calcification; is a Abnormal blood vessel morphology
Child terms with annotated genes: Arterial calcification (34)
